Organism: Homo sapiens
Source: ChEA3 tissue library, liver
Content: genes co-expressed with the factor in samples of this tissue

Co-expressed genes (300):
CCDC122, ZNF471, TIGD1, INTU, UNC80, GADL1, FGF13, AC008072.1, AL023806.1, FAM228B, STK33, MTRFR, OLA1P3, LHFPL5, CCDC169, CFAP69, ADAM32, NOPCHAP1, TMEM236, TMEM182, RP11-484L7.2, TBC1D32, NPAP1, ADAMTSL3, CLN5,
SHPRH, HELB, EPPIN, RP1-76C18.1, RP11-386I23.1, CTD-2554C21.2, CCDC30, LCLAT1, CCDC144BP, ZC3H11D, CYB5R4, CCDC144A, LDHAL6CP, SLC14A2, FRK, LRRTM2, CAPS2, CYB5R5, KIAA1328, RP11-749H20.3, KIAA0825, DDHD1, CCDC125, ZNF37A, ZNF562,
NOS1, RP11-307A17.2, RP11-74M13.4, GALR1, AGO3, CHP2, AP002962.1, GLB1L3, DYNAP, OMG, RP11-203I2.2, HTN1, CYP46A1, KCNV1, ZSCAN30, ZNF519, ERVW-1, ATXN3, LINC02898, RP11-455G16.1, SPINK9, RP11-453N18.1, TEX35, DELEC1, EFHC1,
ACOT11, REV3L, C2orf81, LRRC74B, KIR3DX1, RLIMP1, OR7D2, RP11-288K12.1, C8orf34, BMP2KL, TAS2R30, ZNF37BP, RPAP2, RGMA, MCF2L2, APOL4, TMC2, ZNF670-ZNF695, RPL7L1P10, RP11-9J18.1, FBXO15, SYCP1, ATP9B, SLC7A14, RPS6KA5,
RP11-677N16.1, REDIC1, PPP5D1P, POTEC, PCDHA4, RP11-169L17.3, RP11-44D5.1, RP11-15J10.8, TAS2R18P, TTC34, IGFL4, RP11-157K17.5, ZNF429, RP11-536C10.3, GGNBP1, KPNA5, SUCLG2P4, ZNF407, SLC9A4, RP11-254B13.4, RGR, SHC4, MIPOL1, CHRM5, RP11-176H8.1,
RP1L1, ZNF493, MLANA, MBD5, ZNF233, VPS13B, FCRL5, IQCF3, HTN3, ZNF480, MGAT4C, PHC3, PGBD2, RP11-226E21.4, SPATA31G1, GSTO2, ZNF506, RP11-216N14.7, RP1-37M3.8, RPS4XP5, AL596220.1, RP11-64D22.1, RP11-420A21.1, EFCAB3, HNRNPA1P54,
ANKAR, RP11-631M6.3, ANKUB1, CCDC83, AC004076.7, TNRC6B, USP8, TAS2R15P, RPS3P2, RP11-1060J15.3, RP11-188C12.2, RP5-1000K24.2, MAB21L3, KMT2C, STK3, EYS, SHISA9, PUS7L, RP11-311B14.1, PDZD9, HLA-DQA1, SLC35E3, HYKK, CSPG4P12, XRN1,
CCDC90B, FAM241A, PRDM7, SFT2D2, ADCY2, SMAD2, AC008565.1, AFG2A, ZNF280D, DDX3P1, FSIP2, XRCC2, CTD-2206N4.4, TSHR, PATE4, KIF6, RP11-526A4.1, SULT1C5P, EBLN2, AC079807.3, REXO1L1P, NIBAN3, ST8SIA5, QRSL1P3, CYP4F8,
SPEF2, NPFFR1, MDM4, TET2, ASTN2, MYCBP2, SHOC1, KCNJ6, DDX50P1, MTO1, CLASP2, RP5-1063M23.3, SLC24A4, SPATA6L, PSMD10P1, CLLU1, CTCFL, RAPGEF6, RP11-571F15.2, TTC7B, ZNF460, AC010240.2, PRSS48, RC3H1, PEAK1,
EFCAB5, RAB5CP1, ZNF382, INO80C, AC092881.1, AP4S1, USF3, AL365202.1, ANKRD20A19P, ALG11, RALGAPA1, CTD-2339M3.1, HIVEP1, CFAP251, RP11-95J11.1, TSPAN19, KCNA7, SULT1B1, SF3A3P1, VPS13C, OPRM1, ZBTB8B, CFL1P1, XKR4, SAG,
OR7A5, TYRO3P, ATAD2B, ZNF483, ADGB, BRD10, USP33, KYNU, MEIOC, MPV17L, FAM186A, B4GALNT2, AURKAP1, CTD-2265D6.2, HMGB1P23, MMS22L, SMG1P5, SMG1P4, RPL3P6, ANKRD44, TOGARAM2, ZDHHC15, NOTCH2NLA, CNTLN, RP11-402K9.1,
ARID1B, RAB11FIP1P1, YBX1P3, PLET1, AC003989.4, MAPK6P3, NECTIN4-AS1, CFLAR, TACR2, RP11-397P13.6, RPS2P44, GYG2P1, RP11-8L18.2, ANKRD36, RP11-272L13.4, CEP68, ARID2, ZBTB20, RAD17P2, CTC-287O8.1, CCDC171, BRD7P4, ATP5F1AP10, GVQW1, TYW5

Transcription factor: POU5F2 (POU domain class 5, transcription factor 2)
